# Myeloid cells, Colon

Organism: Homo sapiens
Source: singleCellBase
Tissue: Colon

Markers, PMID 30827679 (1):
MPO

Markers, PMID 31270164 (1):
CD14

Markers, PMID 31730855 (36):
ABCA1, ACER3, ACSL4, ACTB, ADAM8, ADAP2, ADGRE2, AHNAK, AHR, AIF1, AKR1A1, ALDH2, ANXA1, ANXA2, ANXA5, AOAH, AP1S2, AP2S1, AREG, ARHGAP18, ARL4C, ARL5B, ARPC1B, ARPC5, ARRB2,
ASAH1, ATF3, ATF5, ATG3, ATOX1, ATP5F1E, ATP6AP1, ATP6V0B, ATP6V0D1, ATP6V1B2, ATP8A2

Markers, PMID 31730855 (36):
- AHNAK (AHNAK nucleoprotein)
- ABCA1 (ATP binding cassette subfamily A member 1)
- ALDH2 (aldehyde dehydrogenase 2 family member)
- ACSL4 (acyl-CoA synthetase long chain family member 4)
- ANXA5 (annexin A5)
- ATP6AP1 (ATPase H+ transporting accessory protein 1)
- ACTB (actin beta)
- ANXA1 (annexin A1)
- ADAP2 (ArfGAP with dual PH domains 2)
- ADGRE2 (adhesion G protein-coupled receptor E2)
- ATG3 (autophagy related 3)
- ATP8A2 (ATPase phospholipid transporting 8A2)
- ACER3 (alkaline ceramidase 3)
- AHR (aryl hydrocarbon receptor)
- ARL5B (ARF like GTPase 5B)
- AKR1A1 (aldo-keto reductase family 1 member A1)
- ATP6V0D1 (ATPase H+ transporting V0 subunit d1)
- AOAH (acyloxyacyl hydrolase)
- ADAM8 (ADAM metallopeptidase domain 8)
- ANXA2 (annexin A2)
- AIF1 (allograft inflammatory factor 1)
- ARPC5 (actin related protein 2/3 complex subunit 5)
- ATP5F1E (ATP synthase F1 subunit epsilon)
- ATF5 (activating transcription factor 5)
- ARPC1B (actin related protein 2/3 complex subunit 1B)
- ATP6V1B2 (ATPase H+ transporting V1 subunit B2)
- AP2S1 (adaptor related protein complex 2 subunit sigma 1)
- AP1S2 (adaptor related protein complex 1 subunit sigma 2)
- AREG (amphiregulin)
- ASAH1 (N-acylsphingosine amidohydrolase 1)
- ARRB2 (arrestin beta 2)
- ATOX1 (antioxidant 1 copper chaperone)
- ARL4C (ARF like GTPase 4C)
- ARHGAP18 (Rho GTPase activating protein 18)
- ATP6V0B (ATPase H+ transporting V0 subunit b)
- ATF3 (activating transcription factor 3)

Markers, PMID 32451460 (1):
- CD68 (CD68 molecule)

Papers: Lineage Tracing in Humans Enabled by Mitochondrial Mutations and Single-Cell Genomics | High-dimensional cytometric analysis of colorectal cancer reveals novel mediators of antitumour immunity | Mucosal Profiling of Pediatric-Onset Colitis and IBD Reveals Common Pathogenics and Therapeutic Pathways | Lineage-dependent gene expression programs influence the immune landscape of colorectal cancer
